# metal ion binding (GO:0046872)

Organism: Homo sapiens
Source: miEAA, GO Annotations indirect mature

microRNAs (404):
hsa-miR-3926, hsa-miR-548aq-3p, hsa-miR-224-3p, hsa-miR-146b-3p, hsa-miR-6878-3p, hsa-miR-519b-3p, hsa-miR-519a-3p, hsa-miR-1976, hsa-miR-6788-5p, hsa-miR-586, hsa-miR-21-5p, hsa-miR-4691-5p, hsa-miR-302a-5p, hsa-miR-30c-2-3p, hsa-miR-3192-5p, hsa-miR-147a, hsa-miR-17-5p, hsa-miR-18a-3p, hsa-miR-181a-5p, hsa-miR-891a-3p, hsa-miR-188-3p, hsa-miR-27a-5p, hsa-miR-326, hsa-miR-342-3p, hsa-miR-1226-5p,
hsa-miR-6763-3p, hsa-miR-142-3p, hsa-miR-101-3p, hsa-miR-6881-3p, hsa-miR-4694-3p, hsa-miR-1909-5p, hsa-miR-1245a, hsa-miR-597-5p, hsa-miR-181b-5p, hsa-miR-7106-3p, hsa-miR-4796-3p, hsa-miR-18b-3p, hsa-miR-122-5p, hsa-miR-378a-5p, hsa-miR-4433a-3p, hsa-miR-6804-3p, hsa-miR-6780b-5p, hsa-let-7f-2-3p, hsa-miR-6845-3p, hsa-miR-484, hsa-miR-6799-3p, hsa-miR-100-5p, hsa-miR-4795-5p, hsa-miR-371b-3p, hsa-miR-130b-3p,
hsa-miR-3184-5p, hsa-miR-3620-3p, hsa-miR-5193, hsa-miR-670-3p, hsa-miR-1293, hsa-miR-495-3p, hsa-miR-616-3p, hsa-miR-4646-5p, hsa-miR-6513-5p, hsa-let-7f-5p, hsa-miR-627-3p, hsa-miR-629-3p, hsa-miR-3148, hsa-miR-7-2-3p, hsa-miR-10a-5p, hsa-miR-6891-3p, hsa-miR-8054, hsa-miR-6805-5p, hsa-miR-92b-3p, hsa-miR-1250-3p, hsa-miR-6749-3p, hsa-miR-1225-3p, hsa-miR-412-3p, hsa-miR-5700, hsa-miR-22-3p,
hsa-miR-1200, hsa-miR-4732-3p, hsa-miR-518c-5p, hsa-miR-6499-3p, hsa-miR-548l, hsa-miR-376a-3p, hsa-miR-210-3p, hsa-miR-2909, hsa-miR-6735-3p, hsa-miR-216a-5p, hsa-miR-3681-3p, hsa-miR-708-5p, hsa-miR-200b-5p, hsa-miR-148b-5p, hsa-miR-4707-5p, hsa-miR-105-5p, hsa-miR-5001-3p, hsa-miR-3156-3p, hsa-miR-3689a-3p, hsa-miR-20b-5p, hsa-miR-5585-3p, hsa-miR-216a-3p, hsa-miR-6738-5p, hsa-miR-3913-5p, hsa-miR-4319,
hsa-miR-7844-5p, hsa-miR-3123, hsa-miR-561-3p, hsa-miR-4446-5p, hsa-miR-6734-5p, hsa-miR-4725-3p, hsa-miR-6837-3p, hsa-miR-3672, hsa-miR-5006-3p, hsa-miR-16-1-3p, hsa-miR-942-5p, hsa-miR-3666, hsa-miR-7154-5p, hsa-miR-548ah-5p, hsa-miR-423-5p, hsa-miR-6772-3p, hsa-miR-5587-3p, hsa-miR-186-5p, hsa-miR-6893-3p, hsa-miR-2682-3p, hsa-miR-153-5p, hsa-miR-6771-3p, hsa-miR-124-5p, hsa-miR-548am-3p, hsa-miR-6794-3p,
hsa-miR-16-5p, hsa-miR-377-3p, hsa-miR-31-5p, hsa-miR-6856-3p, hsa-miR-6737-3p, hsa-miR-3663-3p, hsa-miR-6883-5p, hsa-miR-192-5p, hsa-miR-7152-5p, hsa-miR-4729, hsa-miR-1273h-3p, hsa-miR-302b-5p, hsa-miR-4483, hsa-miR-4324, hsa-miR-5582-3p, hsa-miR-877-3p, hsa-miR-3183, hsa-miR-1294, hsa-miR-5688, hsa-miR-4538, hsa-miR-4680-5p, hsa-miR-1255b-5p, hsa-miR-7157-3p, hsa-miR-3680-5p, hsa-miR-520g-3p,
hsa-miR-519d-3p, hsa-miR-4255, hsa-miR-18b-5p, hsa-miR-323a-3p, hsa-miR-27b-3p, hsa-miR-3658, hsa-miR-381-3p, hsa-miR-3609, hsa-miR-1302, hsa-miR-3157-3p, hsa-miR-6504-3p, hsa-miR-185-5p, hsa-miR-4298, hsa-miR-376b-3p, hsa-miR-6516-5p, hsa-miR-676-5p, hsa-miR-7111-3p, hsa-miR-483-3p, hsa-miR-520d-5p, hsa-miR-548av-5p, hsa-miR-345-3p, hsa-miR-6848-5p, hsa-miR-5008-3p, hsa-miR-4699-3p, hsa-miR-4768-3p,
hsa-miR-34a-3p, hsa-miR-7853-5p, hsa-miR-3121-3p, hsa-miR-6846-5p, hsa-miR-300, hsa-miR-6883-3p, hsa-miR-4301, hsa-miR-3973, hsa-miR-8079, hsa-miR-4768-5p, hsa-miR-1914-5p, hsa-miR-181c-5p, hsa-miR-6874-3p, hsa-miR-4727-3p, hsa-miR-181d-5p, hsa-miR-4678, hsa-miR-4789-5p, hsa-miR-4755-5p, hsa-miR-6867-5p, hsa-miR-126-5p, hsa-miR-665, hsa-miR-663a, hsa-miR-199b-5p, hsa-miR-376a-5p, hsa-miR-331-5p,
hsa-miR-6832-3p, hsa-miR-548x-3p, hsa-miR-3155a, hsa-miR-653-3p, hsa-miR-4307, hsa-miR-4448, hsa-miR-548m, hsa-miR-302d-5p, hsa-miR-6824-5p, hsa-let-7a-3p, hsa-let-7f-1-3p, hsa-miR-548e-5p, hsa-miR-6849-3p, hsa-miR-1255a, hsa-miR-93-5p, hsa-miR-6779-5p, hsa-miR-30a-5p, hsa-miR-5694, hsa-miR-6871-3p, hsa-miR-4728-5p, hsa-miR-548k, hsa-miR-129-2-3p, hsa-miR-3689b-3p, hsa-miR-548c-3p, hsa-miR-3074-5p,
hsa-miR-3689d, hsa-miR-548g-3p, hsa-miR-1283, hsa-miR-1306-5p, hsa-miR-6781-3p, hsa-miR-6890-3p, hsa-miR-1913, hsa-miR-215-5p, hsa-miR-1185-2-3p, hsa-miR-4723-3p, hsa-miR-125b-5p, hsa-miR-130a-3p, hsa-miR-4252, hsa-miR-30c-1-3p, hsa-miR-144-3p, hsa-miR-135a-3p, hsa-miR-4682, hsa-miR-3173-5p, hsa-miR-6506-5p, hsa-miR-134-3p, hsa-miR-6785-5p, hsa-miR-4666a-5p, hsa-miR-622, hsa-miR-4712-3p, hsa-miR-549a-3p,
hsa-miR-6744-5p, hsa-miR-1197, hsa-miR-519c-3p, hsa-miR-7-1-3p, hsa-miR-33b-5p, hsa-miR-887-5p, hsa-miR-3155b, hsa-miR-4278, hsa-miR-6738-3p, hsa-miR-873-5p, hsa-miR-20a-5p, hsa-miR-4635, hsa-miR-216b-3p, hsa-miR-129-1-3p, hsa-miR-8063, hsa-miR-4727-5p, hsa-miR-7112-3p, hsa-miR-1260a, hsa-miR-98-3p, hsa-miR-4436a, hsa-miR-200a-5p, hsa-miR-8062, hsa-miR-573, hsa-miR-653-5p, hsa-miR-370-3p,
hsa-miR-493-3p, hsa-miR-4668-5p, hsa-miR-4666a-3p, hsa-miR-4268, hsa-miR-3689c, hsa-miR-320b, hsa-miR-660-3p, hsa-miR-4271, hsa-miR-526b-3p, hsa-miR-6729-3p, hsa-miR-1281, hsa-miR-5696, hsa-miR-759, hsa-miR-630, hsa-miR-7114-5p, hsa-miR-1303, hsa-miR-7158-3p, hsa-miR-454-3p, hsa-miR-32-5p, hsa-miR-92a-3p, hsa-miR-3925-3p, hsa-miR-106b-5p, hsa-miR-1914-3p, hsa-miR-204-3p, hsa-miR-99a-5p,
hsa-miR-125a-5p, hsa-miR-6072, hsa-miR-4726-3p, hsa-miR-27a-3p, hsa-miR-4709-3p, hsa-miR-5580-3p, hsa-miR-330-5p, hsa-miR-6824-3p, hsa-miR-9-5p, hsa-miR-4284, hsa-miR-5680, hsa-miR-670-5p, hsa-miR-421, hsa-miR-1273h-5p, hsa-miR-769-5p, hsa-miR-122b-5p, hsa-miR-199a-5p, hsa-miR-7977, hsa-miR-6873-3p, hsa-miR-503-5p, hsa-miR-3191-5p, hsa-miR-23a-3p, hsa-miR-520h, hsa-miR-496, hsa-miR-4773,
hsa-miR-455-3p, hsa-miR-3190-5p, hsa-miR-149-3p, hsa-miR-6870-3p, hsa-miR-4651, hsa-miR-548av-3p, hsa-miR-376c-3p, hsa-miR-6769b-3p, hsa-miR-106a-5p, hsa-miR-4698, hsa-miR-1185-1-3p, hsa-miR-335-5p, hsa-miR-6833-3p, hsa-miR-1915-3p, hsa-miR-6834-5p, hsa-miR-608, hsa-miR-1-3p, hsa-miR-548ah-3p, hsa-miR-6840-3p, hsa-miR-6764-5p, hsa-miR-4786-3p, hsa-miR-548s, hsa-miR-6789-5p, hsa-miR-765, hsa-miR-4295,
hsa-miR-548ae-3p, hsa-miR-4711-5p, hsa-miR-4314, hsa-let-7b-3p, hsa-miR-4778-5p, hsa-miR-1825, hsa-miR-301a-3p, hsa-miR-30b-3p, hsa-miR-619-5p, hsa-miR-4786-5p, hsa-miR-6782-5p, hsa-miR-26b-5p, hsa-miR-3678-3p, hsa-miR-301b-3p, hsa-miR-6851-5p, hsa-miR-10b-5p, hsa-miR-6780a-5p, hsa-miR-6764-3p, hsa-miR-1238-3p, hsa-miR-548j-3p, hsa-miR-1229-3p, hsa-miR-203b-3p, hsa-miR-375-3p, hsa-miR-24-3p, hsa-miR-6134,
hsa-miR-124-3p, hsa-miR-3682-5p, hsa-miR-6864-3p, hsa-miR-128-3p, hsa-miR-522-3p, hsa-miR-1260b, hsa-miR-6799-5p, hsa-miR-7854-3p, hsa-miR-935, hsa-miR-5000-3p, hsa-miR-7976, hsa-miR-3616-5p, hsa-miR-4639-3p, hsa-miR-7106-5p, hsa-miR-548aj-3p, hsa-miR-324-3p, hsa-miR-450a-1-3p, hsa-miR-544b, hsa-miR-6792-3p, hsa-miR-4460, hsa-miR-33a-5p, hsa-miR-1827, hsa-miR-5194, hsa-miR-3122, hsa-miR-8060,
hsa-miR-524-5p, hsa-miR-4649-3p, hsa-miR-4453, hsa-miR-4267
